Organism: Candida albicans SC5314
Source: Gene Ontology annotations
Aspect: biological process
Evidence codes: IBA biological aspect of ancestor; IEA electronic annotation

Genes annotated directly (2):
- EPT1: acts upstream of or within, IEA
- PLD1 (phospholipase D): acts upstream of or within, IEA

Genes annotated directly: involved in, IBA (9):
AYR1, AYR2, C3_03130C_A, CAALFM_C200790CA, CAALFM_C208690CA, CAALFM_C304350CA, CAALFM_C600490WA, CAALFM_C704090CA, SLC1

GO term: phosphatidic acid biosynthetic process
The chemical reactions and pathways resulting in the formation of phosphatidic acid, any derivative of glycerol phosphate in which both the remaining hydroxyl groups of the glycerol moiety are esterified with fatty acids.
Identifier: GO:0006654
Synonyms: phosphatidate biosynthesis; phosphatidic acid anabolism; phosphatidic acid biosynthesis; phosphatidic acid formation; phosphatidic acid synthesis
Parent terms: is a phosphatidic acid metabolic process; is a glycerophospholipid biosynthetic process
